# CREM 20920259 CHIPSEQ GC1SPG MOUSE (part 1 of 2)

Organism: Mus musculus (genes given as human orthologs)
Source: ChEA3, literature ChIP-seq library
Content: genes bound by the factor in one published ChIP-seq study

Putative targets (5088):
AAAS, AACS, AAGAB, AAMP, AARS1, AASDH, AASDHPPT, AATF, ABCA5, ABCC1, ABCC10, ABCC4, ABCC5, ABCE1, ABCF1, ABCF2, ABCF3, ABCG2, ABHD11, ABHD12, ABHD16A, ABHD2, ABHD3, ABHD5, ABI2,
ABL1, ABL2, ABLIM3, ABT1, ABTB1, ABTB3, ACAA2, ACAD10, ACAD9, ACADSB, ACAP3, ACAT1, ACBD3, ACBD4, ACBD5, ACE, ACER2, ACER3, ACIN1, ACLY, ACO2, ACOT7, ACOX3, ACR, ACRBP,
ACSF3, ACSL1, ACSL3, ACSL6, ACSS2, ACTB, ACTG1, ACTL6A, ACTN4, ACTR10, ACTR1A, ACTR1B, ACTR3, ACTR3B, ACTR5, ACTR6, ACTR8, ACTRT2, ACTRT3, ACVR1B, ACVR2A, ADAD1, ADAM10, ADAM15, ADAMTS3,
ADAP1, ADAR, ADAT1, ADAT2, ADAT3, ADCK5, ADCY2, ADCY9, ADD3, ADGRB1, ADGRD1, ADGRL3, ADH5, ADIPOR1, ADIPOR2, ADK, ADNP, ADNP2, ADO, ADORA3, ADPGK, ADPRS, ADRA1D, ADRB1, ADRB3,
ADRM1, ADSL, ADSS2, AEBP2, AFAP1L1, AFDN, AFF1, AFF3, AFF4, AFG1L, AFG3L1P, AFG3L2, AFTPH, AGAP3, AGBL3, AGBL5, AGGF1, AGO2, AGO3, AGPAT2, AGPAT5, AGPS, AGTPBP1, AGTRAP, AHCTF1,
AHCYL1, AHCYL2, AHDC1, AHI1, AHR, AHSA2P, AIF1, AIG1, AIMP2, AJUBA, AK2, AKAP1, AKAP12, AKAP13, AKAP3, AKAP8, AKAP8L, AKAP9, AKIRIN1, AKIRIN2, AKNA, AKT1S1, AKT2, AKTIP, ALAS1,
ALDH7A1, ALDOA, ALG1, ALG11, ALG13, ALG8, ALKBH2, ALKBH3, ALKBH5, ALLC, ALMS1, ALPI, ALYREF, AMBRA1, AMD1, AMER2, AMFR, AMN1, AMZ1, AMZ2, ANAPC2, ANAPC4, ANAPC5, ANGEL1, ANGEL2,
ANK3, ANKEF1, ANKHD1, ANKLE2, ANKRD10, ANKRD11, ANKRD12, ANKRD13C, ANKRD17, ANKRD28, ANKRD33B, ANKRD37, ANKRD42, ANKRD44, ANKRD53, ANKRD54, ANKRD9, ANKS1A, ANKS3, ANKZF1, ANLN, ANO10, ANP32B, ANP32E, ANTKMT,
ANTXRL, ANXA11, AP1G1, AP1M1, AP2A1, AP2B1, AP2M1, AP3B1, AP3D1, AP3M2, AP3S2, AP5M1, APBA1, APBA2, APBB2, APBB3, APC, APH1B, API5, APLF, APLP2, APOO, APPBP2, APPL1, APRT,
APTX, ARAP2, ARB2A, ARCN1, AREG, ARF1, ARF4, ARF5, ARF6, ARFGAP1, ARFGAP2, ARFGAP3, ARFGEF1, ARFGEF2, ARFIP1, ARFIP2, ARG2, ARGLU1, ARHGAP1, ARHGAP11A, ARHGAP12, ARHGAP17, ARHGAP19, ARHGAP21, ARHGAP28,
ARHGAP29, ARHGAP33, ARHGAP35, ARHGDIA, ARHGEF10, ARHGEF11, ARHGEF12, ARHGEF7, ARID1A, ARID4A, ARIH1, ARIH2, ARL1, ARL13B, ARL2, ARL2BP, ARL3, ARL4A, ARL4C, ARL4D, ARL5B, ARL6, ARL8A, ARL8B, ARMC2,
ARMC6, ARMC8, ARNT, ARPC1A, ARPC1B, ARPC2, ARPC3, ARPC4, ARPC5, ARPC5L, ARPP19, ARRB2, ARRDC2, ARRDC3, ARTN, ARV1, ASB1, ASB17, ASB7, ASCC3, ASF1A, ASF1B, ASNS, ASPDH, ASPHD1,
ASPM, ASPSCR1, ASRGL1, ASXL1, ASXL2, ATAD1, ATAD2, ATAD2B, ATE1, ATF1, ATF2, ATF4, ATF6B, ATF7, ATF7IP, ATG10, ATG12, ATG16L1, ATG16L2, ATG3, ATG4B, ATG4C, ATG5, ATG7, ATG9B,
ATL2, ATL3, ATM, ATOH8, ATP11A, ATP11B, ATP13A3, ATP1A1, ATP1A3, ATP1B3, ATP23, ATP2A2, ATP2B1, ATP2C1, ATP5F1A, ATP5F1B, ATP5F1C, ATP5F1D, ATP5MC1, ATP5MC2, ATP5PF, ATP5PO, ATP6AP1L, ATP6AP2, ATP6V0A1,
ATP6V0A2, ATP6V0B, ATP6V0C, ATP6V0D1, ATP6V0E1, ATP6V1A, ATP6V1B2, ATP6V1C1, ATP6V1D, ATP6V1F, ATP8A1, ATP9B, ATPAF1, ATPAF2, ATR, ATRIP, ATRNL1, ATXN1, ATXN10, ATXN1L, ATXN2, ATXN2L, ATXN3, ATXN7, ATXN7L1,
ATXN7L2, ATXN7L3, AUH, AURKA, AURKAIP1, AURKB, AVL9, AVPI1, AZI2, AZIN1, AZIN2, B3GALNT1, B3GALNT2, B3GALT5, B3GALT6, B3GNT6, B3GNT9, B4GALNT2, B4GALNT4, B4GALT1, B4GALT2, B4GALT3, B4GALT5, B4GALT7, B9D2,
BABAM2, BACH1, BACH2, BAG1, BAG3, BAG4, BAG5, BAG6, BAHD1, BAIAP2, BAIAP2L1, BAMBI, BANF2, BANP, BAP1, BARD1, BARHL2, BAZ1A, BAZ1B, BAZ2A, BAZ2B, BBS2, BBS5, BBS7, BCAP29,
BCAP31, BCAR1, BCAS2, BCDIN3D, BCL10, BCL11A, BCL2L1, BCL2L11, BCL2L13, BCL3, BCL6, BCL6B, BCL7A, BCL7B, BCLAF1, BCO1, BCS1L, BDH1, BDP1, BECN1, BEGAIN, BEND3, BEND6, BET1, BET1L,
BICC1, BICD2, BICDL1, BICRA, BIRC2, BIRC5, BIRC6, BLM, BLOC1S4, BLOC1S5, BLOC1S6, BLTP3A, BLTP3B, BLZF1, BMAL1, BMF, BMI1, BMP2K, BMPR1A, BMPR2, BMS1, BNIP2, BNIP3L, BOD1, BOLA3,
BOLL, BPNT2, BRAF, BRCA1, BRCA2, BRD2, BRD3, BRD4, BRD7, BRD8, BRD9, BRDT, BRF1, BRF2, BRI3BP, BRIX1, BRMS1, BRMS1L, BRPF1, BRPF3, BRSK2, BRWD1, BSDC1, BSG, BSN,
BSPRY, BTAF1, BTBD1, BTBD10, BTBD2, BTBD6, BTBD7, BTBD9, BTF3, BTG1, BTG2, BUB1, BUD23, BUD31, BYSL, BZW1, C12orf57, C1D, C1GALT1, C1QTNF4, C2CD4B, CAB39, CABIN1, CABLES1, CABYR,
CACNA1A, CACNA1C, CACNA1H, CACNA2D4, CACNB1, CACNG4, CACYBP, CADM1, CADM4, CALM1, CALM2, CALM3, CALR, CALR3, CALU, CALY, CAMK1D, CAMK2D, CAMK2N2, CAMKK1, CAMLG, CAMSAP1, CAMSAP2, CAMTA1, CAMTA2,
CAND1, CANX, CAP1, CAPN10, CAPN11, CAPN7, CAPN8, CAPRIN1, CAPZB, CARM1, CASC3, CASD1, CASK, CASP2, CASP8AP2, CASP9, CBARP, CBFA2T2, CBFA2T3, CBFB, CBL, CBLL1, CBLN1, CBR4, CBX1,
CBX7, CBX8, CBY1, CC2D1B, CCAR1, CCDC112, CCDC117, CCDC124, CCDC134, CCDC138, CCDC14, CCDC15, CCDC150, CCDC158, CCDC17, CCDC25, CCDC28A, CCDC30, CCDC34, CCDC40, CCDC59, CCDC61, CCDC62, CCDC86, CCDC88A,
CCDC88C, CCDC89, CCDC9, CCDC91, CCHCR1, CCIN, CCM2, CCN1, CCNA1, CCNA2, CCNB2, CCND1, CCND3, CCNE1, CCNE2, CCNF, CCNG2, CCNH, CCNI, CCNK, CCNL1, CCNL2, CCNO, CCNT1, CCNT2,
CCNY, CCNYL1, CCPG1, CCT2, CCT3, CCT4, CCT5, CCT6B, CCT7, CCT8, CD164, CD2AP, CD2BP2, CD300LF, CD320, CD47, CD55, CD63, CDADC1, CDAN1, CDC14A, CDC14B, CDC20, CDC25A, CDC34,
CDC37, CDC37L1, CDC42, CDC42BPA, CDC42BPB, CDC42EP4, CDC42SE2, CDC50A, CDC5L, CDC6, CDC7, CDC73, CDCA2, CDCA4, CDH13, CDH2, CDH22, CDH4, CDH6, CDK10, CDK11B, CDK12, CDK13, CDK14, CDK17,
CDK19, CDK2, CDK2AP2, CDK4, CDK5, CDK5RAP3, CDK8, CDK9, CDKL2, CDKL5, CDKN1A, CDKN1C, CDKN2A, CDKN2AIP, CDKN2B, CDKN2C, CDKN3, CDNF, CDR2, CDRT4, CDS1, CDS2, CDT1, CDV3, CDYL,
CDYL2, CEACAM16, CEBPB, CEBPD, CEBPG, CEBPZ, CECR2, CELF1, CELF2, CELF3, CELF6, CELSR3, CENATAC, CENPE, CENPF, CENPI, CENPN, CENPP, CENPQ, CENPS, CENPV, CEP120, CEP135, CEP250, CEP295NL,
CEP41, CEP55, CEP57, CEP63, CEP68, CEP70, CEP72, CEP76, CEP78, CEP85, CERK, CETN3, CFAP100, CFAP184, CFAP20, CFAP263, CFAP36, CFDP1, CFL1, CFL2, CFTR, CGGBP1, CGRRF1, CH25H, CHCHD1,
CHCHD4, CHCHD6, CHD1, CHD1L, CHD2, CHD3, CHD4, CHD5, CHD7, CHD9, CHEK1, CHERP, CHGB, CHIC2, CHID1, CHKA, CHKB, CHMP1B, CHMP2A, CHMP4B, CHMP6, CHMP7, CHN1, CHORDC1, CHPT1,
CHRAC1, CHRM4, CHRNA1, CHRNA5, CHST12, CHSY1, CHUK, CHURC1, CIAO2A, CIAO2B, CIAPIN1, CIC, CILP2, CIRBP, CISD1, CISD2, CIT, CKAP2L, CKAP4, CKB, CKMT1A, CKS2, CLASP2, CLCN3, CLDN14,
CLDN23, CLDND1, CLIC4, CLINT1, CLIP1, CLIP2, CLK1, CLK2, CLK3, CLK4, CLMN, CLN8, CLNS1A, CLOCK, CLP1, CLPB, CLPP, CLPTM1, CLPTM1L, CLPX, CLSTN1, CLSTN2, CLSTN3, CLTA, CLTB,
CLTC, CMAS, CMC1, CMKLR1, CMPK1, CMTM6, CMTR2, CNBP, CNDP1, CNDP2, CNEP1R1, CNKSR3, CNN1, CNNM3, CNNM4, CNOT1, CNOT10, CNOT12, CNOT2, CNOT3, CNOT6, CNOT6L, CNOT8, CNOT9, CNPY3,
CNR1, CNTROB, COG6, COG8, COLGALT1, COMMD3, COMP, COP1, COPB1, COPB2, COPG2, COPS2, COPS3, COPS4, COPS5, COPS7A, COPS8, COPZ1, COPZ2, COQ10A, COQ10B, COQ2, COQ5, COQ7, COQ8A,
CORO1C, CORO7, COTL1, COX11, COX18, COX20, COX4I1, COX5A, COX5B, COX6A1, COX6C, COX7A2, COX7A2L, COX8A, CPAP, CPD, CPEB1, CPEB2, CPEB3, CPLX1, CPSF1, CPSF2, CPSF6, CRAT, CREB1,
CREB3L2, CREBBP, CREBZF, CRELD1, CRELD2, CREM, CRIP2, CRIPT, CRK, CRKL, CRLS1, CRMP1, CROCC, CRTC1, CRY1, CRY2, CRYBB2, CSDE1, CSE1L, CSNK1A1, CSNK1D, CSNK1G1, CSNK1G2, CSNK1G3, CSPP1,
CSRNP1, CSRNP2, CSRNP3, CSTF2, CSTF2T, CSTF3, CTBP1, CTCF, CTDP1, CTDSP2, CTDSPL2, CTNNA3, CTNNAL1, CTNNB1, CTNNBIP1, CTNND2, CTPS1, CTR9, CTSL, CTTNBP2NL, CUL1, CUL3, CUL5, CUTA, CWC25,
CWF19L1, CXADR, CXCL16, CXXC1, CXXC5, CYB561, CYB5B, CYB5D2, CYB5R4, CYLD, CYP1B1, CYP24A1, CYP46A1, CYP51A1, CYRIB, CYTH1, CYTH2, CYTH3, CYYR1, D2HGDH, DAB2, DACT1, DACT2, DACT3, DAD1,
DAG1, DAND5, DAP, DAP3, DAPK3, DARS1, DARS2, DAXX, DAZAP1, DAZAP2, DAZL, DBNDD2, DBNL, DBR1, DCAF1, DCAF10, DCAF11, DCAF12, DCAF15, DCAF5, DCAF6, DCAF7, DCAF8, DCLRE1B, DCP2,
DCTN2, DCTN3, DCTN4, DCTPP1, DCUN1D1, DCUN1D3, DCUN1D4, DCUN1D5, DDA1, DDB1, DDHD1, DDIT3, DDOST, DDRGK1, DDX1, DDX10, DDX17, DDX19A, DDX19B, DDX20, DDX21, DDX24, DDX27, DDX28, DDX39A,
DDX3X, DDX4, DDX42, DDX46, DDX49, DDX5, DDX50, DDX51, DDX52, DDX54, DDX55, DDX56, DDX59, DDX6, DEDD, DEDD2, DEF6, DEK, DENND1A, DENND3, DENND4A, DENND4B, DENND4C, DENND5A, DENND5B,
DENND6A, DENND6B, DENR, DEPDC1B, DERL1, DERL3, DFFB, DGAT1, DGAT2, DGCR2, DGCR6, DGCR8, DGKD, DGKE, DGKZ, DGUOK, DHCR24, DHDDS, DHX15, DHX32, DHX33, DHX36, DHX37, DHX40, DHX9,
DIABLO, DICER1, DIDO1, DIS3, DIS3L, DIS3L2, DISP3, DKKL1, DLAT, DLD, DLEC1, DLEU2, DLG1, DLG4, DLGAP4, DLK1, DLST, DLX6, DMAC2, DMAC2L, DMAP1, DMC1, DMRT3, DMRTA2, DMRTC2,
DMTF1, DMTN, DMWD, DMXL1, DMXL2, DNAAF5, DNAJA1, DNAJA2, DNAJA3, DNAJA4, DNAJB1, DNAJB11, DNAJB12, DNAJB2, DNAJB3P, DNAJB4, DNAJB5, DNAJB6, DNAJB9, DNAJC1, DNAJC10, DNAJC11, DNAJC13, DNAJC14, DNAJC16,
DNAJC2, DNAJC21, DNAJC25, DNAJC27, DNAJC3, DNAJC5, DNAJC7, DNAJC9, DNLZ, DNM1, DNM2, DNMT3B, DNPEP, DNTTIP1, DNTTIP2, DOCK2, DOCK4, DOCK7, DOCK9, DOHH, DOK1, DOK4, DOK5, DOLK, DOLPP1,
DONSON, DOP1A, DOP1B, DOT1L, DPF1, DPF2, DPH3, DPH6, DPM1, DPP10, DPP8, DPY19L3, DPY19L4, DPY30, DR1, DRAM1, DRAP1, DRC8, DRG1, DSCAM, DSCR8, DSN1, DSP, DSTN, DSTYK,
DTL, DTNBP1, DTYMK, DUS4L, DUSP1, DUSP10, DUSP16, DUSP18, DUSP2, DUSP23, DUSP28, DUSP3, DUSP4, DUSP5, DUSP7, DVL1, DVL2, DXO, DYNC1H1, DYNC1LI1, DYNC1LI2, DYNC2I2, DYNLL1, DYNLL2, DYNLT2B,
DYNLT5, DYRK1A, DYRK1B, DYRK2, DYRK3, DZIP3, E2F1, E2F5, E2F7, E4F1, EAF2, EAPP, EARS2, EBAG9, EBNA1BP2, ECSIT, ECT2, EDC3, EDEM1, EDEM3, EDF1, EED, EEF1A1, EEF1AKMT1, EEF1B2,
EEF1D, EEF1G, EEF2, EEFSEC, EEIG1, EFCAB3, EFL1, EFNA5, EFNB2, EFR3A, EFTUD2, EGF, EGLN2, EGR1, EGR4, EHD1, EHD4, EHMT1, EHMT2, EID2, EIF1, EIF1AD, EIF1B, EIF2A, EIF2AK3,
EIF2B1, EIF2B2, EIF2B4, EIF2D, EIF2S2, EIF3A, EIF3B, EIF3C, EIF3D, EIF3E, EIF3H, EIF3I, EIF3J, EIF3K, EIF4A1, EIF4A2, EIF4A3, EIF4B, EIF4E, EIF4E2, EIF4EBP2, EIF4ENIF1, EIF4G1, EIF4G2, EIF4G3,
EIF4H, EIF5, EIF5A, EIF5A2, EIF5B, EIF6, EIPR1, ELAC2, ELAVL1, ELAVL2, ELAVL3, ELAVL4, ELF1, ELF2, ELFN1, ELFN2, ELK4, ELL, ELL2, ELMO1, ELMO2, ELMOD2, ELOA, ELOC, ELOVL2,
ELOVL5, ELOVL6, ELOVL7, EMC2, EMC4, EMD, EMG1, EMILIN2, EML4, EML5, EN2, ENAH, ENOX1, ENPP5, ENSA, ENTPD4, ENTPD5, ENTPD6, ENTREP2, ENY2, EP300, EP400, EPB41L1, EPB41L3, EPB41L4A,
EPB41L4B, EPB41L5, EPC1, EPC2, EPCAM, EPHA2, EPHA4, EPM2A, EPN1, EPN2, EPRS1, EPS15, EPS15L1, EPS8, ERBIN, ERC1, ERCC1, ERCC2, ERCC4, ERCC5, ERCC6, ERF, ERGIC2, ERH, ERI1,
ERI3, ERLIN1, ERLIN2, ERMP1, ERO1A, ERO1B, ERRFI1, ESCO1, ESRRA, ESRRB, ESS2, ESYT2, ETAA1, ETF1, ETNK1, ETNK2, ETV2, ETV3, ETV5, EVI5, EVL, EWSR1, EXD1, EXO1, EXOC6B,
EXOSC10, EXOSC3, EXOSC5, EXOSC6, EXOSC7, EXOSC8, EXOSC9, EXT1, EYA2, EYA3, EZH1, EZH2, EZR, F2RL1, FABP12, FABP3, FADS2, FAF1, FAF2, FAHD2A, FAIM, FAM107B, FAM110A, FAM114A2, FAM117B,
FAM120A, FAM124B, FAM131A, FAM135A, FAM13B, FAM167A, FAM168B, FAM169A, FAM169BP, FAM174A, FAM178B, FAM184A, FAM20B, FAM234A, FAM50A, FAM53A, FAM53B, FAM53C, FAM76A, FAM78A, FAM81A, FANCC, FANCD2, FANCF, FANCI,
FAR1, FARP2, FARSB, FASN, FASTK, FASTKD2, FASTKD4, FAT1, FAU, FBF1, FBH1, FBL, FBLL1, FBXL13, FBXL14, FBXL17, FBXL18, FBXL2, FBXL20, FBXL22, FBXL3, FBXL5, FBXO11, FBXO17, FBXO22,
FBXO24, FBXO28, FBXO30, FBXO31, FBXO33, FBXO34, FBXO39, FBXO4, FBXO42, FBXO44, FBXO46, FBXO47, FBXO6, FBXO7, FBXO8, FBXO9, FBXW11, FBXW2, FBXW4, FBXW5, FBXW9, FCF1, FCHO2, FCHSD2, FDFT1,
FDX1, FDX2, FDXACB1, FDXR, FECH, FEM1B, FEM1C, FEZ2, FGD6, FGFR1, FGFR1OP2, FGFRL1, FHAD1, FHDC1, FHIP1B, FHIP2A, FICD, FIGNL1, FILIP1L, FIP1L1, FKBP14, FKBP15, FKBP1A, FKBP2, FKBP3,
FKBP4, FKBP5, FKBP7, FKBP8, FKBPL, FLCN, FLNB, FLYWCH1, FMC1, FMN2, FMNL3, FMR1, FN1, FNBP1L, FNBP4, FNDC3A, FNDC3B, FNIP1, FOS, FOSB, FOSL1, FOSL2, FOXC1, FOXD1, FOXD4,
FOXG1, FOXJ1, FOXJ3, FOXK1, FOXK2, FOXN2, FOXO1, FOXO3, FOXO6, FOXRED1, FPGS, FRAT1, FRAT2, FRMD5, FRY, FRYL, FSCN1, FSD1L, FSTL3, FSTL4, FTH1, FTMT, FUS, FUT2, FUT8,
FXR1, FXR2, FYCO1, FYTTD1, FZD3, FZR1, G2E3, G3BP1, G3BP2, G6PC3, GAA, GAB1, GAB2, GABARAP, GABARAPL1, GABARAPL2, GABPB1, GABPB2, GABRD, GADL1, GAL3ST3, GALC, GALE, GALNT1, GALNT11,
GALNT3, GALNT7, GALNTL5, GALR1, GAN, GANAB, GAPDH, GAPVD1, GAR1, GARIN2, GARIN4, GARIN5A, GARS1, GAS2L1, GAS5, GATA2, GATAD2A, GATD1, GBF1, GCA, GCC1, GCLC, GCLM, GCN1, GDAP2,
GDE1, GDF15, GDI2, GDPD1, GEM, GEMIN5, GEMIN6, GET1, GFER, GFPT1, GFRA4, GGA1, GGA3, GGACT, GGNBP2, GGPS1, GGTA1P, GHITM, GIGYF2, GINS2, GINS4, GIPC1, GIPC2, GIT1, GJC1,
GJC2, GJD3, GK5, GKAP1, GLCCI1, GLDN, GLE1, GLG1, GLRX2, GLS, GLUL, GLYCTK, GM2A, GMCL1, GMDS, GMEB2, GMFB, GMNN, GMPPB, GMPS, GNA11, GNA12, GNA13, GNAI2, GNAI3,
GNAO1, GNAQ, GNB1, GNB2, GNB5, GNG12, GNG4, GNG7, GNL2, GNL3, GNPAT, GNS, GOLGA1, GOLGA2, GOLGA3, GOLGA4, GOLGA5, GOLGA7, GOLGA8A, GOLM2, GOLPH3, GOLT1B, GORASP1, GORASP2, GOSR1,
GOSR2, GOT1, GP5, GPAM, GPAT3, GPAT4, GPATCH11, GPATCH3, GPATCH8, GPBP1, GPBP1L1, GPHN, GPHRB, GPN3, GPR108, GPR135, GPR137, GPR153, GPR156, GPR160, GPR176, GPR180, GPR27, GPR3, GPR62,
GPR84, GPRASP1, GPRC5B, GPS2, GPSM1, GPSM3, GPX4, GRAMD4, GRB10, GRB2, GRHL1, GRHL2, GRIK3, GRIN1, GRIN2D, GRIP1, GRK3, GRK6, GRM7, GRPEL1, GRPEL2, GRSF1, GRWD1, GSC2, GSE1,
GSG1, GSK3A, GSK3B, GSPT1, GSR, GSS, GSTCD, GSTM5, GSTO2, GSTT2, GSTZ1, GTF2A1, GTF2A2, GTF2B, GTF2E1, GTF2E2, GTF2F1, GTF2F2, GTF2H5, GTF2I, GTF2IRD2, GTF3C2, GTF3C4, GTPBP10, GTPBP2,
GTPBP4, GTSF1L, GUCY2C, GUF1, GUK1, GXYLT1, GYS1, GZF1, H1-0, H1-10, H1-7, H1-9P, H2AJ, H2AX, H2AZ1, H2BC1, H2BC11, H2BC26, H3-3A, H3-3B, H4C1, H4C3, H4C8, HABP4, HACD2,
HACD3, HACE1, HACL2, HADH, HADHA, HADHB, HAGH, HAPLN2, HARBI1, HASPIN, HAT1, HAUS2, HAUS4, HAUS5, HAUS6, HBP1, HBS1L, HCCS, HCFC2, HDAC1, HDAC11, HDAC2, HDGF, HDHD2, HDHD3,
HDHD5, HDLBP, HEATR3, HECA, HECTD1, HECTD2, HEG1, HELQ, HERC2, HERC4, HERPUD1, HERPUD2, HES3, HEXB, HEXD, HEXIM1, HEXIM2, HEY1, HEY2, HGS, HGSNAT, HHAT, HHEX, HHIP, HHIPL1,
HIC1, HIC2, HIF1A, HIF3A, HIGD2A, HINFP, HINT1, HINT3, HIP1, HIPK1, HIPK2, HIPK3, HIRIP3, HIVEP1, HLF, HLTF, HM13, HMBS, HMG20B, HMGA1, HMGB1, HMGB2, HMGB4, HMGCR, HMGN1,
HMGN2, HMGXB3, HMGXB4, HMOX2, HNRNPA0, HNRNPA2B1, HNRNPA3, HNRNPAB, HNRNPC, HNRNPD, HNRNPDL, HNRNPF, HNRNPH1, HNRNPH2, HNRNPH3, HNRNPK, HNRNPL, HNRNPLL, HNRNPM, HNRNPR, HNRNPU, HNRNPUL1, HNRNPUL2, HOMER1, HOOK1,
HOOK2, HOOK3, HORMAD1, HOXA11-AS, HOXC10, HOXD3, HOXD8, HP1BP3, HPS5, HRAS, HS2ST1, HS3ST3A1, HS6ST3, HSD17B12, HSD17B7, HSDL1, HSDL2, HSF1, HSF2, HSF5, HSP90AA1, HSP90AB1, HSPA1L, HSPA2, HSPA4,
HSPA4L, HSPA5, HSPA8, HSPA9, HSPBP1, HSPE1, HSPH1, HTATSF1, HTRA1, HTRA2, HTT, HUWE1, HYCC1, HYCC2, HYDIN, HYLS1, HYOU1, ICA1, ICA1L, ICE2, ICMT, ID1, ID2, ID4, IDH3A,
IDH3B, IDI1, IER5, IFNL3, IFNLR1, IFRD1, IFT122, IFT140, IFT172, IFT20, IFT25, IFT38, IFT52, IFT54, IFT57, IFT81, IFT88, IGF2BP2, IGF2BP3, IGFBP5, IGSF3, IHO1, IK, IKBKB, IL17D,
IL1RAPL1, IL3RA, IL4I1, IL6ST, ILF2, ILF3, ILKAP, IMMP1L, IMMP2L, IMMT, IMP3, IMPA2, IMPACT, IMPDH1, IMPDH2, INCA1, INCENP, ING1, ING2, ING3, ING4, ING5, INO80, INPP1, INPP4A,
INPP5A, INPP5B, INSIG1, INTS10, INTS11, INTS2, INTS6, INTS8, IP6K1, IPMK, IPO11, IPO5, IPO7, IPO9, IPPK, IQCC, IQCE, IQCF1, IQCK, IQSEC1, IRAK1BP1, IRAK3, IREB2, IRF2BP1, IRF4,
IRGC, IRGQ, IRS2, IRX2, IRX5, ISCU, ISL2, ISY1, ISYNA1, ITCH, ITFG1, ITFG2, ITGB1, ITGB3BP, ITPKB, ITPKC, ITPRID2, ITSN1, ITSN2, IVNS1ABP, IWS1, IZUMO1, JADE1, JAG2, JAK1,
JAK2, JARID2, JMJD1C, JMJD4, JMY, JOSD1, JOSD2, JPH1, JPT1, JPT2, JRK, JUNB, JUND, JUP, KANK1, KAT14, KAT5, KAT6A, KAT6B, KAT7, KAT8, KATNA1, KATNAL1, KATNAL2, KAZALD1,
KBTBD11, KBTBD2, KBTBD8, KCMF1, KCNA3, KCNA7, KCNAB2, KCNC1, KCNC3, KCNG3, KCNG4, KCNIP1, KCNJ9, KCNN2, KCNQ1OT1, KCTD10, KCTD13, KCTD2, KCTD20, KCTD5, KCTD6, KCTD7, KDELR2, KDELR3, KDM1A,
KDM1B, KDM2A, KDM2B, KDM3A, KDM3B, KDM4B, KDM4C, KDM4D, KDM5A, KDM5B, KDM6B, KDM7A, KEAP1, KGD4, KHDRBS1, KHSRP, KIF11, KIF14, KIF16B, KIF17, KIF18A, KIF1B, KIF21A, KIF21B, KIF22,
KIF23, KIF27, KIF2B, KIF2C, KIF3A, KIF3B, KIF4A, KIF5C, KIFC1, KIT, KLB, KLC1, KLC2, KLC3, KLF10, KLF11, KLF13, KLF16, KLF17, KLF2, KLF3, KLF4, KLF5, KLF6, KLF9,
KLHDC1, KLHDC10, KLHDC2, KLHDC3, KLHDC4, KLHDC9, KLHL11, KLHL12, KLHL15, KLHL17, KLHL18, KLHL21, KLHL22, KLHL24, KLHL25, KLHL26, KLHL27, KLHL28, KLHL7, KLHL9, KLRG2, KMT2B, KMT2C, KMT5B, KMT5C,
KNL1, KPNA1, KPNA2, KPNA3, KPNA4, KPNA6, KPNB1, KPTN, KRAS, KRCC1, KREMEN1, KRIT1, KRR1, KRTCAP3, KRTDAP, KTI12, KYAT1, KYAT3, L3MBTL3, LACTB2, LAMC1, LAMC3, LAMP1, LANCL1, LANCL2,
LAP3, LAPTM4A, LAPTM4B, LARP1, LARP1B, LARP4, LARP4B, LARP7, LAS1L, LATS1, LATS2, LBR, LCLAT1, LCMT1, LCMT2, LCORL, LDAF1, LDHA, LDHC, LDLRAD3, LDLRAP1, LEMD2, LEMD3, LENG8, LENG9,
LEO1, LEPROTL1, LETM2, LETMD1, LGR6, LHX2, LHX5, LIAS, LIFR, LIG3, LIMD2, LIMK1, LIMS1, LIN52, LIN7C, LIN9, LIPE, LIPG, LLGL2, LLPH, LMAN2L, LMBR1, LMBR1L, LMBRD1, LMLN,
LMNB1, LMTK2, LMTK3, LMX1A, LNPEP, LNPK, LNX2, LONP1, LONRF1, LOXL3, LPCAT1, LPCAT3, LPCAT4, LPGAT1, LPP, LRATD1, LRBA, LRCH4, LRFN4, LRGUK, LRIG1, LRIG2, LRP11, LRP12, LRP6,
LRPPRC, LRRC1, LRRC14, LRRC20, LRRC3, LRRC41, LRRC46, LRRC47, LRRC58, LRRC59, LRRC61, LRRC8B, LRRC8C, LRRFIP2, LRRIQ3, LRSAM1, LRTOMT, LRWD1, LSG1, LSM11, LSM12, LSM14A, LSM14B, LSM2, LSM4,
LSM6, LSS, LTA4H, LTB, LTBP4, LTN1, LTV1, LUC7L2, LUZP1, LYAR, LYN, LYPLA1, LYRM4, LYRM7, LYSMD3, LZIC, LZTFL1, LZTS2, MACF1, MACO1, MACROD2, MACROH2A1, MAD2L2, MADD, MAEA,
MAEL, MAF1, MAFA, MAFF, MAFG, MAFK, MAGED1, MAGI1, MAGI2, MAGI3, MAGOH, MAGOHB, MAK, MAK16, MALAT1, MALT1, MAML1, MAN1A2, MAN1C1, MAN2A1, MANBAL, MANF, MAOA, MAP1LC3A, MAP1LC3B,
MAP2K1, MAP2K2, MAP2K3, MAP2K7, MAP3K1, MAP3K10, MAP3K14, MAP3K2, MAP3K6, MAP3K7, MAP3K9, MAP4K3, MAP4K5, MAPK1, MAPK10, MAPK14, MAPK1IP1L, MAPK3, MAPK6, MAPK7, MAPK8, MAPK8IP1, MAPK8IP2, MAPK8IP3, MAPK9,
MAPKAPK2, MAPKAPK5, MAPRE1, MAPRE2, MAPRE3, MARCKS, MARCKSL1, MARK3, MARS1, MAST2, MASTL, MAT2A, MATK, MATR3, MAX, MAZ, MBD2, MBD3, MBIP, MBOAT2, MBOAT7, MBTPS1, MCFD2, MCL1, MCM10,
MCM2, MCM4, MCM5, MCM6, MCM7, MCM8, MCM9, MCOLN1, MCPH1, MCTS2, MDC1, MDH1, MDH2, MDM2, MDN1, ME1, ME2, MEAF6, MECR, MED13, MED13L, MED14, MED19, MED21, MED22,
MED25, MED26, MED27, MED29, MED6, MED9, MEF2A, MEF2D, MEIG1, MEMO1, MEPCE, MESD, MESP1, MESP2, METAP1, METAP2, METTL1, METTL13, METTL14, METTL2A, METTL6, METTL9, MEX3C, MEX3D, MFN2,
MFSD6L, MGA, MGAT1, MGLL, MIA2, MIB1, MIB2, MICALL1, MICU1, MICU2, MICU3, MIDN, MIEF1, MIER1, MIER2, MIER3, MIF, MIF4GD, MIGA1, MIGA2, MIIP, MINDY4, MINK1, MIOS, MIPEP,
MIPOL1, MIS12, MITD1, MIX23, MKKS, MKLN1, MKNK2, MKRN1, MKRN2, MKS1, MLEC, MLF1, MLF2, MLH1, MLLT1, MLLT10, MLLT11, MLLT3, MLXIP, MLYCD, MMAA, MMAB, MMACHC, MMD, MMEL1,
MMGT1, MMS19, MNT, MOAP1, MOB1B, MOB3B, MOB4, MOGS, MON1B, MON2, MORC3, MORF4L1, MORF4L2, MORN1, MORN3, MORN4, MOS, MOSPD3, MOV10, MOV10L1, MPC1, MPDU1, MPHOSPH10, MPHOSPH6, MPHOSPH8,
MPRIP, MPV17L2, MPZL1, MPZL3, MRE11, MREG, MRFAP1, MRI1, MRM1, MRM3, MRPL12, MRPL14, MRPL15, MRPL16, MRPL17, MRPL2, MRPL28, MRPL37, MRPL38, MRPL39, MRPL4, MRPL40, MRPL41, MRPL45, MRPL47,
MRPL50, MRPL54, MRPL55, MRPL57, MRPS12, MRPS17, MRPS18B, MRPS23, MRPS24, MRPS30, MRPS34, MRPS6, MRTFB, MSH2, MSH3, MSH4, MSH6, MSI2, MSL1, MSMO1, MSRB3, MT2A, MTA2, MTA3, MTBP,
MTCH2, MTDH, MTERF3, MTF1, MTFR1, MTFR1L, MTHFD2, MTHFR, MTHFSD, MTMR10, MTMR12, MTMR3, MTMR4, MTMR6, MTO1, MTPN, MTR, MTREX, MTRR, MTTP, MTX1, MUC1, MUL1, MXD1, MXD3
